glutathionylspermidine synthase activity
Escherichia coli K-12, Gene Ontology annotations

Catalysis of the reaction: gamma-L-glutamyl-L-cysteinyl-glycine + spermidine + ATP = N1-(gamma-L-glutamyl-L-cysteinyl-glycyl)-spermidine + ADP + phosphate.

Identifier: GO:0008885
Parent terms: is a acid-ammonia (or amide) ligase activity
Aspect: molecular function
Evidence codes: IBA biological aspect of ancestor; IDA direct assay; IEA electronic annotation

Genes annotated directly (1):
- gss (fused glutathionylspermidine amidase/glutathionylspermidine synthetase): enables, IDA PMID:9398217; IEA; IBA
